Organism: Homo sapiens
Source: miEAA, NPInter precursor

microRNAs (1):
hsa-mir-421

microRNA set: RAB11FIP1
